# ALG9-IT1

Organism: Homo sapiens
Source: Enrichr library lncHUB lncRNA Co-Expression
Set type: genes whose expression correlates most with the named gene across public RNA-seq samples
Resource: https://amp.pharm.mssm.edu/lnchub/

Genes (100):
- ADAM20 (ADAM metallopeptidase domain 20)
- AGO3 (argonaute RISC catalytic component 3)
- ANKAR (ankyrin and armadillo repeat containing)
- ANKRD36 (ankyrin repeat domain 36)
- ANKRD36B (ankyrin repeat domain 36B)
- ANKRD61 (ankyrin repeat domain 61)
- ARID1B (AT-rich interaction domain 1B)
- ARL13A (ARF like GTPase 13A)
- ARL17A (ARF like GTPase 17A)
- ARL17B (ARF like GTPase 17B)
- ATAD2B (ATPase family AAA domain containing 2B)
- ATAD5 (ATPase family AAA domain containing 5)
- ATXN3 (ataxin 3)
- BAZ2B (bromodomain adjacent to zinc finger domain 2B)
- BIRC6 (baculoviral IAP repeat containing 6)
- BRWD1 (bromodomain and WD repeat domain containing 1)
- BTBD18 (BTB domain containing 18)
- C11orf65 (chromosome 11 open reading frame 65)
- C6orf163 (chromosome 6 open reading frame 163)
- CD160 (CD160 molecule)
- CHD9 (chromodomain helicase DNA binding protein 9)
- CNTRL (centriolin)
- EBLN2 (endogenous Bornavirus like nucleoprotein 2)
- GCNT7 (glucosaminyl (N-acetyl) transferase family member 7)
- GDAP2 (ganglioside induced differentiation associated protein 2)
- GPR52 (G protein-coupled receptor 52)
- HELB (DNA helicase B)
- HELZ (helicase with zinc finger)
- HYCC2 (hyccin PI4KA lipid kinase complex subunit 2)
- INO80D (INO80 complex subunit D)
- KMT2C (lysine methyltransferase 2C)
- LCOR (ligand dependent nuclear receptor corepressor)
- LRRC37A (leucine rich repeat containing 37A)
- MDM4 (MDM4 regulator of p53)
- MPHOSPH9 (M-phase phosphoprotein 9)
- MYSM1 (Myb like, SWIRM and MPN domains 1)
- N4BP2L2 (NEDD4 binding protein 2 like 2)
- NFAT5 (nuclear factor of activated T cells 5)
- NKTR (natural killer cell triggering receptor)
- NPIPB5 (nuclear pore complex interacting protein family member B5)
- NPIPB9 (nuclear pore complex interacting protein family member B9)
- OCLM
- PHC3 (polyhomeotic homolog 3)
- PHIP (PHIP subunit of CUL4-Ring ligase complex)
- POU5F2 (POU domain class 5, transcription factor 2)
- PROX2 (prospero homeobox 2)
- PUS7L (pseudouridine synthase 7 like)
- RC3H1 (ring finger and CCCH-type domains 1)
- SHPRH (SNF2 histone linker PHD RING helicase)
- SLC60A2 (solute carrier family 60 member 2)
- SMG1 (SMG1 nonsense mediated mRNA decay associated PI3K related kinase)
- SPATA31G1 (SPATA31 subfamily G member 1)
- SPDYE1 (speedy/RINGO cell cycle regulator family member E1)
- SPDYE16 (speedy/RINGO cell cycle regulator family member E16)
- SPDYE2 (speedy/RINGO cell cycle regulator family member E2)
- SPDYE2B (speedy/RINGO cell cycle regulator family member E2B)
- SPDYE5 (speedy/RINGO cell cycle regulator family member E5)
- SPDYE6 (speedy/RINGO cell cycle regulator family member E6)
- SPDYE8 (speedy/RINGO cell cycle regulator family member E8)
- SPDYE9 (speedy/RINGO cell cycle regulator family member E9)
- SREK1 (splicing regulatory glutamic acid and lysine rich protein 1)
- SUMO4 (small ubiquitin like modifier 4)
- TAS2R13 (taste 2 receptor member 13)
- TAS2R19 (taste 2 receptor member 19)
- TAS2R20 (taste 2 receptor member 20)
- TAS2R3 (taste 2 receptor member 3)
- TAS2R30 (taste 2 receptor member 30)
- TAS2R31 (taste 2 receptor member 31)
- TAS2R4 (taste 2 receptor member 4)
- TAS2R43 (taste 2 receptor member 43)
- TAS2R46 (taste 2 receptor member 46)
- TAS2R50 (taste 2 receptor member 50)
- TET2 (tet methylcytosine dioxygenase 2)
- TNRC6B (trinucleotide repeat containing adaptor 6B)
- TSSK4 (testis specific serine kinase 4)
- TYW5 (tRNA-yW synthesizing protein 5)
- UBN2 (ubinuclein 2)
- USP34 (ubiquitin specific peptidase 34)
- USP45 (ubiquitin specific peptidase 45)
- VPS13C (vacuolar protein sorting 13 homolog C)
- WDPCP (WD repeat containing planar cell polarity effector)
- ZBTB37 (zinc finger and BTB domain containing 37)
- ZMYM6 (zinc finger MYM-type containing 6)
- ZNF141 (zinc finger protein 141)
- ZNF207 (zinc finger protein 207)
- ZNF26 (zinc finger protein 26)
- ZNF292 (zinc finger protein 292)
- ZNF451 (zinc finger protein 451)
- ZNF460 (zinc finger protein 460)
- ZNF493 (zinc finger protein 493)
- ZNF518A (zinc finger protein 518A)
- ZNF546 (zinc finger protein 546)
- ZNF66 (zinc finger protein 66)
- ZNF717 (zinc finger protein 717)
- ZNF780B (zinc finger protein 780B)
- ZNF782 (zinc finger protein 782)
- ZNF808 (zinc finger protein 808)
- ZNF81 (zinc finger protein 81)
- ZNF852 (zinc finger protein 852)
- ZNF891 (zinc finger protein 891)
